Organism: Homo sapiens
Source: Harmonizome dataset TISSUES Curated Tissue Protein Expression Evidence Scores
Set type: tissue
Association: protein-tissue associations by integrating evidence from manual literature curation
Measurement: association by literature curation

Genes (20):
CCL3 CCL4 CCL4L1 CD226 CD244 CLEC2D FCGR2B FCGR2C IL23R KIR2DL1 KIR2DL2 KIR2DL3 KIR2DS4 KIR3DL1 KIR3DL2 MTREX NCR2 PRF1 RCC2 RNF19B

Gene list: large granular lymphocyte
A type of white blood cell that contains granules with enzymes that can kill tumor cells or microbial cells. (BRENDA Tissue and Enzyme Source Ontology, BTO_0004717)
